Organism: Rattus norvegicus
Source: Alliance of Genome Resources disease annotations
Evidence codes: IEA electronic annotation

Associated genes (1):
- Setbp1 (SET binding protein 1): implicated via orthology, IEA based on SETBP1 (Hsa)

Disease: autosomal dominant intellectual developmental disorder 29
An autosomal dominant intellectual developmental disorder that has material basis in an autosomal dominant mutation of the SETBP1 gene on chromosome 18q12.3.
Identifier: DOID:0070059
Synonyms: autosomal dominant mental retardation 29; autosomal dominant non-syndromic intellectual disability 29; intellectual disability, autosomal dominant 29; MRD29
Parent terms: is a autosomal dominant intellectual developmental disorder
